microRNA set: GO0043087 regulation of gtpase activity
Species: Mus musculus
Database: miEAA, miRWalk GO mature

microRNAs (11):
mmu-let-7b-5p mmu-miR-124-3p mmu-miR-125b-5p mmu-miR-149-5p mmu-miR-17-5p mmu-miR-19b-3p mmu-miR-24-3p mmu-miR-301b-3p mmu-miR-34b-5p mmu-miR-425-5p mmu-miR-9-5p
